ZNF467 (zinc finger protein 467)
Homo sapiens, ChEA3 tissue library, urinary

Content: genes co-expressed with the factor in samples of this tissue

Co-expressed genes (300):
ELFN1, PALM, BCAM, SLC22A17, GRIK5, SPPL2B, RAB11B, VASN, NHERF2, LTBP3, SEMA6C, SPSB3, CRTC1, ZDHHC1, HOXD4, VPS37D, ZSCAN18, OBSL1, SMO, EVA1B, TCEA2, PPP1R12C, ERF, PTMS, PIGQ,
PTOV1, SSBP3, PCGF2, TBKBP1, SEMA3B, LRRC4B, YJU2B, AC009336.19, PCSK4, SH2B1, PKDCC, FIZ1, RTL5, CTDSP1, ABCA2, EBF4, CASKIN2, KCNC3, NOP53, JUND, ATN1, EMID1, CXXC5, RING1, MLLT1,
RUSF1, ZNF358, TAF1C, SSBP4, PAX2, GLIS2, ZNF362, CTSF, HIP1R, DDAH2, MBD6, HOXD9, INPPL1, EPOR, ARHGEF17, CRB2, LRCH4, TMEM8B, PRR35, KIF12, MXD4, MXRA8, SIX5, SMARCD3, CRIP2,
RARA, ZNF618, DACT2, LRRC75B, PHF1, ITM2C, HSPA12B, ADAMTS10, FOXP4, SOX12, PCED1A, NPEPL1, NAB2, TSPOAP1, CLSTN3, RFX1, SDR39U1, ZNF579, GAL3ST3, USF2, DTX3, FAM171A1, HEXD, RGL3, PCIF1,
FBRSL1, UBXN6, IL11RA, INTS15, NR2F2, ZNF76, NPHS1, LDB1, ARHGAP4, NRXN2, CPAMD8, HMG20B, ULK1, KAT5, DENND6B, TNS2, FOXC2, KNDC1, SLC25A6, TMEM178A, BTBD2, APBB3, NOXA1, ATG4B, HOXC10,
MYO15B, ZNF580, MT-ND1, KLC4, TMEM259, NINL, HDAC6, DNAJC4, NPR1, RHOT2, SHC2, CCDC92, ADAMTS15, AHDC1, TSC2, TMEM94, SAMD11, FAM222A, SPOCK2, SMTNL2, PCDHGC3, RTL8C, FAM171A2, HDAC5, PLA2G6,
FCGRT, CHKB, ENKD1, ARAF, PLD3, AP2A2, ATP6V0C, HOXB8, COL26A1, SALL1, PACS2, UBALD1, NECTIN2, CRELD1, WDR13, HOXD3, SLC39A13, VEGFB, AKAP17A, PTGER1, INAFM1, FGFR4, HS6ST1, WDR86, SNRNP70,
ISYNA1, CUEDC1, ZSCAN1, CDKN1C, RFNG, IRX1, LHX1, TAF6L, KB-1269D1.8, RHPN1, CCDC102A, ZBTB46, MAP1LC3A, TBC1D17, WT1, KCNH3, GIGYF1, NR2F1, VPS28, EVL, PRX, FBN3, MAP2K7, AKAP8L, DMPK,
TEAD2, CLASRP, HOXB6, PER1, FAM193B, CACNA1H, H1-10, ZNF513, MATCAP1, IFT140, ING4, PRSS50, CDK10, MAPK8IP1, SELENOO, TRIM8, SCARF2, ADGRL1, PABPN1, CADM4, DOC2B, SLC25A29, SLC2A4RG, TSPAN9, DRC4,
BIN1, ZNF865, DDN, EFEMP2, RNF44, POU3F3, C20orf96, LCN12, EMX1, PLVAP, CROCC, CLCN7, MIB2, NUDT16L1, RXRB, PPP1R16A, B4GALNT4, LENG8, FGF17, WBP1, ANO8, CIC, KLHL14, WASH2P, MST1,
GTPBP6, SLC27A3, SGSM3, LTBP4, NISCH, ZNF775, HOXB5, DUSP9, KANK3, LLGL2, XAB2, SCNN1D, DLG4, RP5-1187M17.10, DAB2IP, HIC1, CCDC8, NHLRC4, CYS1, CLDN19, NDUFV1, EXD3, PNMA3, SORBS3, FZD1,
DTX1, GATA5, NXF1, SEPTIN5, TESK1, HOXD10, CFAP46, WHRN, SIRT3, SHISA3, HOXC4, PPP6R2, PLEKHA4, NUCB1, MIDN, DYRK1B, RAMP2, CERS4, RASSF7, SLC25A23, BRAT1, TMEM72, AC255361.1, FRMD1, REC8
